# 463 min post first-cleavage Ce

Organism: Caenorhabditis elegans
Source: WormBase development annotations

The time period encompassing the 463rd minute post first cleavage at 20 Centigrade with respect to Sulston's lineage tree.

Genes expressed at this stage: WBPaper00040986 (56):
- tps-2 (Alpha,alpha-trehalose-phosphate synthase;Trehalose-6-phosphate phosphatase C-terminal domain-containing protein)
- egl-27 (Egg-laying defective protein 27;GATA-type domain-containing protein)
- nhr-69 (Nuclear hormone receptor family member nhr-69)
- R144.3 (C2H2-type domain-containing protein)
- unc-130 (Forkhead box protein unc-130)
- elt-1 (GATA-type domain-containing protein;Transcription factor elt-1)
- dhhc-10 (Palmitoyltransferase)
- ama-1 (DNA-directed RNA polymerase II subunit RPB1)
- pal-1 (Homeobox protein pal-1)
- C50F7.5 (Basic proline-rich protein)
- tbx-8 (T-box transcription factor tbx-8)
- sdz-28 (BTB domain-containing protein)
- ceh-41 (Homeobox domain-containing protein)
- cdc-5L (Cell division cycle 5-like protein)
- F21D5.9 (C2H2-type domain-containing protein)
- pha-4 (Defective pharyngeal development protein 4)
- ceh-43 (Homeobox domain-containing protein;Homeobox protein ceh-43)
- nhr-25 (Nuclear hormone receptor family member nhr-25)
- nhr-171 (Nuclear receptor domain-containing protein)
- fkh-4 (Forkhead box protein fkh-4)
- C25D7.10 (TPT domain-containing protein)
- lsy-27 (Zinc finger protein lsy-27)
- dsl-1 (Delta-like protein dsl-1)
- ceh-16 (Homeobox protein engrailed-like ceh-16)
- ceh-21 (Homeobox protein ceh-21)
- attf-4 (AT hook-containing protein attf-4)
- lin-26 (Transcription factor lin-26)
- nhr-68 (NR LBD domain-containing protein;Nuclear hormone receptor family member nhr-68)
- pgp-3 (Multidrug resistance protein pgp-3)
- nhr-23 (Nuclear hormone receptor family member nhr-23)
- lin-39 (Homeobox protein lin-39)
- sup-37 (C2H2-type domain-containing protein)
- ges-1 (Gut esterase 1)
- zip-8 (bZIP transcription factor 8)
- egl-5 (Homeobox protein egl-5)
- die-1 (C2H2-type domain-containing protein)
- glp-1 (glp-1/Notch intracellular domain)
- eor-1 (C2H2-type domain-containing protein;Zinc finger protein)
- moe-3 (CCCH-type zinc finger protein moe-3)
- saeg-2 (Suppressor of activated egl-4 protein 2)
- mab-5 (Homeobox protein mab-5)
- ttx-3 (LIM/homeobox protein ttx-3)
- rbm-26 (C3H1-type domain-containing protein;RRM domain-containing protein)
- elt-6 (Transcription factor elt-6)
- cnd-1 (Neurogenic differentiation factor 1)
- alr-1 (Homeobox ARX homolog alr-1)
- mnm-2 (Zinc finger protein mnm-2)
- gadr-1 (pseudo)
- nhr-49 (NR LBD domain-containing protein;Nuclear hormone receptor family member nhr-49)
- madf-10 (MADF domain-containing protein)
- cep-1 (Transcription factor cep-1)
- myrf-2 (Myelin regulatory factor homolog 2, N-terminal)
- swsn-7 (ARID domain-containing protein;SWI/SNF chromatin remodeling complex subunit swsn-7)
- rad-54.L2 (Helicase ARIP4;Helicase ATP-binding domain-containing protein)
- ceh-6 (Homeobox protein ceh-6)
- nfyb-1 (Nuclear transcription factor Y subunit nfyb-1)

Identifier: WBls:0000574
Parent terms: is a occurrent; is a C. elegans life stage occurring during 2-fold embryo; part of 2-fold embryo Ce
